Transcription factor: PIF3 (AT1G09530)
Species: Arabidopsis thaliana
Database: AGRIS AtRegNet

Confirmed direct targets, activated, PMID 17319847 (6):
- F3H (flavanone 3-hydroxylase)
- TT7 (Cytochrome P450 superfamily protein)
- DFR (dihydroflavonol 4-reductase)
- TT4 (Chalcone and stilbene synthase family protein)
- TT5 (Chalcone-flavanone isomerase family protein)
- LDOX (leucoanthocyanidin dioxygenase)

Confirmed direct targets, activated, PMID 27071129 (4):
- AT5G02580 (argininosuccinate lyase)
- PIL1 (phytochrome interacting factor 3-like 1)
- PAR1 (phy rapidly regulated 1)
- HFR1 (basic helix-loop-helix (bHLH) DNA-binding superfamily protein)

Confirmed direct targets, activated, PMID 4261840 (1):
- NYE1 (non-yellowing 1)

Confirmed direct targets, repressed, PMID 4261840 (1):
GLK2

Unconfirmed direct targets, PMID 27071129 (620):
HB52, AFB3, CXE12, AT5G67290, MYB73, AT5G11970, ERF-1, AT4G13180, LNG1, AT1G31030, TPR2, FHL, ACA3, AT1G68670, GGT1, AT3G26760, AT2G02870, BRG3, AT1G34630, PHV, TMAC2, GK-1, AT3G07760, SPA4, AT4G31080,
NAI1, AT1G72820, OZF2, LCL1, PEX11D, AT5G01800, NIK1, AT1G61900, AT3G10910, AT1G30690, UGT75B2, iqd2, P1R3, HB28, AT1G10740, AT2G37975, COL4, AT1G68440, AT3G06770, KLCR2, HIPP27, NCED3, DELTA-TIP, ARI12, AT1G68620,
PAHX, CBF2, AT2G22420, SAUR36, SYP21, ABCG30, AT4G35750, TDR1, ACT2, AT3G19850, PYK10, SIR, AT2G44770, AT5G04760, AT5G02760, PKS4, ATP3, ATAF1, PRA8, SQE2, AT5G13090, AT1G80630, CPD, PHYB, AT1G05410,
PRHA, ADS4, GRF2, FAAH, BDG1, DFL1, HGL1, HB-3, AT5G14210, AT5G40600, ZAT, SIP2, AT1G77200, GATA1, TSC10B, ATAUX2-11, AT1G35350, AT3G19530, TRM20, PEPR1, PUB22, RD28, AT4G02940, YSL1, NUDT17,
AT5G50000, MTM2, AT1G13640, AT4G25410, IPK1, AT3G04860, AT2G20515, CKX5, AT1G70420, AT2G44760, ERD10, ABCC5, TSC10A, SIZ1, HERK2, AT5G12260, CRU2, ACDO1, AT5G54520, ALDH7B4, AGP9, AT1G19835, NAC014, BOP2, AT3G17100,
AT2G46780, AT5G13100, TBL15, LOL1, AT2G30780, AT5G01850, AT5G52430, ACX1, AT1G21050, RAB7A, AT1G26790, EXPA2, NGA3, LTPG1, PSY1, PERK9, BEH2, HOS1, GolS3, AT1G11210, APO3, FDH, AT1G67880, AT4G12130, AT5G47390,
ZF2, AT5G13760, AT3G06780, AT3G01690, LHCA2, ARF19, AT3G15470, RS40, AT3G14595, AT1G29450, AGP20, AT5G12050, SSP4b, AT1G52190, ICS2, AT5G18910, RING, FAD2, AT4G37820, UGP1, AT5G05180, MIPS3, RGL3, AT2G42770, AT5G25290,
AT1G07210, AT3G62120, bZIP3, AT3G45230, AT2G19790, FZR2, AT4G17940, AT1G71080, ROS4, BZIP61, AT3G63340, AT4G24050, IDD4, AT2G19660, OBP4, RR3, GA2OX6, TRFL9, MGL, GTL1, AT4G28300, HAT22, AT4G35720, AT3G47940, CYP71B2,
AT3G19390, AT3G45730, CML37, TTN5, TCP14, MPL1, BUG22, AT1G03590, AT3G52060, AT5G14430, TOM3, DAG2, PIP2;8, SAUR23, PMT6, HBI1, TIR1, AT1G25230, AGP16, RPL23AA, LTPG2, AT3G62650, AtIPCS2, TPS7, RGF6,
PUB18, AT3G19540, FAR5, PRA7, SPL4, AT1G49500, CYP71B23, ABCG1, AT2G19460, AT4G01400, AT2G25530, TOC159, AT3G58640, LBD41, AT2G03040, AT2G35880, CYT1, APS1, TPC1, AT4G12690, AT5G47090, UGT71D1, GH9C1, A/N-InvB, AT4G37553,
AT3G54000, CAX1, PPI1, AT1G61840, AT4G16155, AT1G67890, LBD39, AT3G57800, PSY, AT2G45910, ATTPS6, AT1G21830, FLA18, bHLH121, AT4G32800, AGT3, AT1G73660, ROPGEF4, AT4G34540, AT4G14300, BZS1, HA11, AT3G06760, AT2G44500, PKS2,
AT3G01820, NHO1, MBD11, GALS2, AT1G01100, AT1G61730, AT1G19310, LCD, APS3, AT1G12500, BON2, CTF2B, NAC102, AT1G12080, RAB8C, AT5G53540, AT5G42290, UGT74D1, hemb2, CYP78A7, HMT3, SYP52, AT1G06840, BIN2, AT1G02670,
AT5G66650, OFP15, PHOT1, AT5G57410, AT1G22190, HB24, RLP22, HAT2, VTC5, MUR3, AT2G03550, AT1G53460, PSKR2, AT2G44920, IQD3, AT4G18820, HMG2, AT5G40250, TPS9, TBL38, NAC032, AT1G56220, IDD14, AT3G16850, PCAP1,
ACR5, p24delta5, IAA7, MYB26, AT5G47510, AT5G49800, LIS, GOS12, XTH17, AT4G02540, SSI2, AT2G32020, AT1G75590, AT3G03790, ARA-2, AT5G14770, IBH1, NUDX15, EXO70D1, AT3G07480, UBP23, AT5G17760, AT2G14900, PDS1, AT2G02720,
AT2G40530, GRF3, AT3G11770, AT2G19180, SKdZeta, Tudor1, AT5G12940, AT1G14910, AT5G27920, IQD31, AT3G59490, AT4G34760, AT4G37220, NAC2, HA1, CYP708A3, KINESIN-12B, PIN3, AT1G71090, AT3G03680, AT3G53990, LIF2, XTH15, AT5G08139, AT1G50280,
AT2G18140, AT2G18780, AT1G27050, TBP1, ZIP4, AT1G20890, AT3G20300, AT1G67910, AT3G62620, AT2G27180, AT1G75490, AT5G37930, HY5, AT5G58900, RAC10, TIL, PP2CA, AT3G01560, CAT8, NHX3, AT4G00810, GATL10, GH3.17, AXS1, AT1G02700,
AT5G61120, AGP17, HSD5, AT1G19110, AT1G80640, CCR2, LBD13, AT4G14900, EMB3113, AT3G11490, scpl10, MYB6, AT2G28940, ENGase85B, IMPA-9, MAX2, HMGS, ZIP5, AT5G42950, AT3G62580, AHL22, WIN2, PEN2, AT1G79420, FEI1,
ETL1, PCS1, ESC, GNC, CLC-A, RKP, GRF1, APRL7, PLPB, ATXRCC1, AT5G54530, PIP1C, AT3G51660, AT5G60680, AT2G42320, LPAT2, RPT2, AT4G25260, AT4G18650, AT5G21100, BOR1, EML4, CPNIFS, AT4G23050, AT1G32920,
AT4G31360, AT5G61970, CYS2, EXPA11, RAV2, AT5G40450, AT4G34770, GT2, CDF2, AT4G16140, HB33, AT5G06930, WIH2, AT4G13050, LNG2, IAA2, PHB, AT1G64680, sks4, AT2G27500, AT5G07730, DAR3, NPY5, AT4G26940, cICDH,
AT3G56360, AT5G03370, HAE, RIN4, AT5G24100, RPT1A, AT3G12710, AT1G33580, PLL4, AT3G01830, SLD1, AT5G10740, AT3G07470, SYP61, DJ1A, AT3G24715, KAB1, SULTR2;1, WRKY15, AT1G05805, AT1G04360, PIF4, COR47, AT3G54500, PMD1,
SD1-13, AT3G14240, CHIA, AFP1, AGL44, VTI1B, AT4G29950, MPK6, AT2G18090, AT3G06070, AT3G46610, AT1G78150, AT1G20870, ATG8G, AT2G04680, XLG1, PUT5, AT1G55360, AT2G26120, AT5G58620, PSAE-1, AT4G25620, PGSIP7, AT1G74840, Fes1B,
TPS11, AT5G26200, AT3G03170, IAA8, IAA16, BME3, AT1G70750, sks5, LECRKA4.3, AT4G14500, BBX27, AT4G16500, AT3G12320, BEE2, DGR2, GTE3, AT3G07350, AT2G38000, IQD14, TOC120, RAV1, AT3G56720, CYP707A1, BRI1, AT1G01540,
AT1G18900, SEC22, AT5G19100, AT1G11440, PEX22, bZIP52, AT3G06750, AT3G25400, AT4G39050, EXO70G1, AT2G41250, GATA9, AT3G22440, AT5G47180, DER1, iqd32, AT4G18920, XTH4, AT1G75170, AT3G30380, AT1G19970, AT1G24600, AT3G01490, PDF2.5, AT3G51370,
EXO70H4, OLEO3, AT3G52500, RLM3, NiaP, AT5G50230, AT5G18650, AT3G17770, AT1G65110, AZG1, SMT2, AT2G33180, GBF1, AT1G02660, GBF2, AT1G19530, AT5G41740, AT4G28085, AT3G18250, SVL1, SMT3, SHV3, AT5G64220, AT1G30440, CKB1,
GI, AT1G78040, AT3G08670, SHOT1, WRKY28, AT1G03610, AT3G05910, FLA9, LGT9, AT1G01260, AT1G18740, AT1G48330, TUB6, AT3G61790, AT3G09690, ADC2, AT1G25520, ATCTH, AT1G28260, GRH1

Unconfirmed direct targets, activated, PMID 27071129 (4):
HB-2 YUC8 IAA19 IAA29
